Organism: Macaca mulatta
Source: Gene Ontology annotations
Aspect: cellular component
Evidence codes: IEA electronic annotation

Genes annotated directly (3):
- RAMP3: part of, IEA
- CALCRL: part of, IEA
- RAMP2: part of, IEA

GO term: adrenomedullin receptor complex
A transmembrane, G protein-coupled signaling receptor complex which is capable of adrenomedullin receptor activity.
Identifier: GO:1903143
Parent terms: is a G protein-coupled receptor dimeric complex; is a calcitonin family receptor complex
